Organism: Xenopus tropicalis
Source: Xenbase phenotype annotations

Genes whose perturbation gives this phenotype (1):
- tbx4 (T-box 4): CRISPR PMID:31761294

Phenotype: decreased length of femur
Decreased length or shortening of the femur.
Identifier: XPO:0103566
Synonyms: short femur
